Compound: preclamol
Species: Homo sapiens
Database: Probes & Drugs

Targets (6):
- DRD3 (dopamine receptor D3): biochemical pActivity 7.6; cellular pActivity 7.29
- DRD2 (dopamine receptor D2): inhibitor; biochemical pActivity 7.57; cellular pActivity 6.79
- SIGMAR1 (sigma receptor chaperone 1): biochemical pActivity 6.63
- HTR1A (5-hydroxytryptamine receptor 1A): biochemical pActivity 5.1
- SLC6A3 (solute carrier family 6 member 3): biochemical pActivity 5.49
- DRD4 (dopamine receptor D4): biochemical pActivity 7.51
